Organism: Caenorhabditis elegans
Source: WormBase anatomy annotations

Genes expressed here (1):
- lin-29 (C2H2-type domain-containing protein;Zinc finger transcription factor lin-29): WBPaper00003403

Structure: B.alpp
post-embryonic cell of pedigree B.alpp, only present in males.
Identifier: WBbt:0007826
Parent terms: is a post-embryonic cell
